Organism: Dictyostelium discoideum
Source: Gene Ontology annotations
Aspect: biological process
Evidence codes: IBA biological aspect of ancestor; IEA electronic annotation

Genes annotated directly (3):
- rpe (ribulose phosphate 3-epimerase): involved in, IBA
- rpiA (ribose-5-phosphate isomerase): involved in, IEA; IBA
- tal (hypothetical protein): involved in, IBA

GO term: pentose-phosphate shunt, non-oxidative branch
The branch of the pentose-phosphate shunt which does not involve oxidation reactions. It comprises a series of sugar phosphate interconversions, starting with ribulose 5-P and producing fructose 6-P and glyceraldehyde 3-P.
Identifier: GO:0009052
Synonyms: pentose phosphate pathway, non-oxidative branch; pentose phosphate shunt, non-oxidative branch; pentose-phosphate pathway, non-oxidative branch
Parent terms: is a generation of precursor metabolites and energy; is a glyceraldehyde-3-phosphate metabolic process; part of pentose-phosphate shunt
